# sodium chromate(VI)

Organism: Homo sapiens
Source: Harmonizome dataset CTD Gene-Chemical Interactions
Set type: chemical
Association: gene-chemical associations by manual literature curation
Measurement: association by literature curation

Genes (17):
B2M, CYP1A1, CYP2E1, HSPD1, KRT10, KRT16, KRT17, KRT25, MAPK1, MAPK3, NFKB1, NOS2, PTGS2, RELA, TP53, TXN, TXN2

Link: http://ctdbase.org/detail.go?type=chem&acc=C028982
